Organism: Caenorhabditis elegans
Source: WormBase anatomy annotations

Genes expressed here (14):
- inx-3 (Innexin-3): WBPaper00005835
- scc-1 (Sister chromatid cohesion protein 1): WBPaper00005937
- nhr-2 (Nuclear hormone receptor family member nhr-2): WBPaper00002779
- mes-3 (Polycomb protein mes-3): WBPaper00005019
- sun-1 (Sun domain-containing protein 1): WBPaper00006526
- ceh-51 (Homeobox protein ceh-51): WBPaper00034727
- pal-1 (Homeobox protein pal-1): WBPaper00002573
- plp-1 (Transcriptional activator plp-1): WBPaper00032400
- mrg-1 (Mortality factor related protein 1): WBPaper00028985
- med-1 (GATA-type domain-containing protein): WBPaper00004636
- ref-1 (Regulator of fusion ref-1): WBPaper00040986; WBPaper00025235
- tbx-35 (T-box transcription factor tbx-35): WBPaper00024645; WBPaper00024981; WBPaper00027745
- hlh-29 (BHLH domain-containing protein): WBPaper00024981; WBPaper00025235
- hlh-1 (Myoblast determination protein 1 homolog): WBPaper00001358

Genes expressed here: WBPaper00024645 (7):
nit-1, sdz-1, sdz-31, sdz-33, sdz-36, sdz-38, sdz-4

Genes expressed here: WBPaper00024981 (4):
hlh-25, hlh-27, hlh-28, sem-2

Structure: MSa
embryonic cell
Identifier: WBbt:0006086
Parent terms: is a embryonic cell
